Disease: hereditary sensory and autonomic neuropathy
Species: Xenopus tropicalis
Database: Alliance of Genome Resources disease annotations
Description: A neuropathy characterized by axonal atrophy and degeneration, exclusively or predominantly affecting the sensory neurons, and variable autonomic dysfunction that has material basis in an inherited mutation. Loss of pain and temperature sensation is an early and predominant, but not universal, symptom.
Identifier: DOID:0050548
Synonyms: congenital sensory neuropathies; congenital sensory neuropathy; hereditary sensory and autonomic neuropathies; hereditary sensory neuropathies; hereditary sensory neuropathy; hereditary sensory radicular neuropathy
Parent terms: is a polyneuropathy; is a neuropathy; is a Nervous System Heredodegenerative Disorders; is a Nervous System Malformations
Child terms with annotated genes: autosomal recessive sensory neuropathy with spastic paraplegia (1); hereditary sensory and autonomic neuropathy type 5 (1); congenital insensitivity to pain with anhidrosis (1); cerebellar ataxia, neuropathy, and vestibular areflexia syndrome (1); hereditary sensory and autonomic neuropathy type 6 (1); hereditary sensory and autonomic neuropathy type 8 (1); hereditary sensory and autonomic neuropathy type 2 (3); hereditary sensory and autonomic neuropathy type 1 (6); Marsili syndrome (1); hereditary sensory and autonomic neuropathy type 9 (1); familial dysautonomia (2)
Evidence codes: IEA electronic annotation

Associated genes (7):
- cct4 (chaperonin containing TCP1 subunit 4): implicated via orthology, IEA based on Cct4 (Rno)
- dnmt1 (DNA methyltransferase 1): implicated via orthology, IEA based on DNMT1 (Hsa)
- kif1a (kinesin family member 1A): implicated via orthology, IEA based on KIF1A (Hsa)
- ntrk1 (neurotrophic receptor tyrosine kinase 1): implicated via orthology, IEA based on NTRK1 (Hsa)
- prdm12 (PR domain containing 12): implicated via orthology, IEA based on PRDM12 (Hsa)
- sptlc1 (serine palmitoyltransferase, long chain base subunit 1): implicated via orthology, IEA based on Spt-I (Dme)
- wnk1 (WNK lysine deficient protein kinase 1): implicated via orthology, IEA based on WNK1 (Hsa)

Further genes annotated to more specific terms (13):
- atl1 (atlastin GTPase 1)
- atl3 (atlastin GTPase 3)
- cct5 (chaperonin containing TCP1 subunit 5)
- dst (dystonin)
- elp1 (elongator acetyltransferase complex subunit 1)
- elp3 (elongator acetyltransferase complex subunit 3)
- ngf (nerve growth factor)
- retreg1 (reticulophagy regulator 1)
- rfc1 (replication factor C subunit 1)
- sptlc2 (serine palmitoyltransferase, long chain base subunit 2)
- sptlc3 (serine palmitoyltransferase, long chain base subunit 3)
- tecpr2 (tectonin beta-propeller repeat containing 2)
- zfhx2 (zinc finger homeobox 2)
